sphingomyelin biosynthetic process
Gallus gallus, Gene Ontology annotations

The chemical reactions and pathways resulting in the formation of sphingomyelin, N-acyl-4-sphingenyl-1-O-phosphorylcholine.

Identifier: GO:0006686
Synonyms: sphingomyelin anabolism; sphingomyelin biosynthesis; sphingomyelin formation; sphingomyelin synthesis
Parent terms: is a sphingomyelin metabolic process; is a phospholipid biosynthetic process; is a sphingolipid biosynthetic process
Aspect: biological process
Evidence codes: IBA biological aspect of ancestor; IEA electronic annotation; ISS sequence or structural similarity

Genes annotated directly (2):
- SGMS1 (sphingomyelin synthase 1): involved in, IBA; IEA; ISS
- SGMS2 (sphingomyelin synthase 2): involved in, IBA; IEA

Genes annotated directly: involved in, IEA (5):
OSBP SPTLC1 KDSR CERT1 CERS1
